microRNA set: P02739 De novo pyrimidine deoxyribonucleotide biosynthesis
Species: Mus musculus
Database: miEAA, miRWalk Pathways mature

microRNAs (2):
mmu-miR-124-3p, mmu-miR-324-3p
